Organism: Mus musculus
Source: miEAA, miRWalk Pathways mature

microRNAs (41):
mmu-let-7b-5p mmu-miR-101a-3p mmu-miR-103-3p mmu-miR-107-3p mmu-miR-122-5p mmu-miR-124-3p mmu-miR-125b-5p mmu-miR-134-5p mmu-miR-136-5p mmu-miR-146a-5p mmu-miR-149-5p mmu-miR-155-5p mmu-miR-15a-5p mmu-miR-17-5p mmu-miR-181a-5p mmu-miR-181b-5p mmu-miR-19b-3p mmu-miR-21a-5p mmu-miR-22-3p mmu-miR-223-3p mmu-miR-24-3p mmu-miR-26a-5p mmu-miR-297a-5p mmu-miR-298-5p mmu-miR-301a-3p
mmu-miR-301b-3p mmu-miR-30e-5p mmu-miR-324-3p mmu-miR-340-5p mmu-miR-34b-5p mmu-miR-351-5p mmu-miR-362-5p mmu-miR-425-5p mmu-miR-451a mmu-mir-483 mmu-miR-503-5p mmu-miR-541-5p mmu-miR-709 mmu-miR-758-3p mmu-miR-7b-5p mmu-miR-9-5p

microRNA set: WP246 TNF alpha NF kB Signaling Pathway
